Organism: Homo sapiens
Source: DSigDB
Evidence: PubChem bioassay activity

Targets (2):
- TDP1 (tyrosyl-DNA phosphodiesterase 1): Potency 11.5821 uM; Potency 14.581 uM
- STK33 (serine/threonine kinase 33)

Compound: kn-93
